Transcription factor: NFIA (nuclear factor I A)
Species: Homo sapiens
Database: ChEA3 tissue library, prostate
Content: genes co-expressed with the factor in samples of this tissue

Co-expressed genes (300):
PBX1, PPP1R12B, AGO3, LPP, MDM4, GPR155, C3orf70, MACF1, RORA, PGR, SETBP1, SORBS1, PLXDC2, TUT4, MS4A2, HIF3A, NHSL2, PLEKHA5, POU2F1, CSPG4P12, IGF1, REV3L, NLRC3, ICA1L, LDB3,
PIEZO2, RYR3, VPS13D, ZNF506, BBIP1, STARD9, ZBTB20, SLC25A16, CATSPER2, GTF2IRD2, TCF4, ZFP14, MBD5, ZNF37A, INSYN2A, MRTFB, ZNF611, ZNF483, WNT2B, VSTM4, DRC8, PARD3B, KCND3, IGSF6, PREX2,
MAGI2, CHD9, DIP2C-AS1, SBF2, MYO9A, MPV17L, ODF2L, NOTCH2NLA, MED28, TNRC6B, ECHDC2, ABCA6, MINDY2, ENTPD1, CD84, ASH1L, DMAC2L, RIC3, FBXL20, FRA10AC1, SLC60A2, ITGA1, MPPED2, CPEB3, NFASC,
LRMDA, ZNF660, BAZ2B, PCSK7, HOOK3, ZBTB37, SYT15, ITIH5, ZNF641, ARID1B, SYNPO2, UBAP1L, ANKRD44, TRMT9B, ZNF891, NPHP3, ARL17B, TMEM106A, PARVA, RILPL1, IKZF3, NHLRC2, GABPB2, SCN7A, SYNE1,
RABGAP1L, RP11-551L14.4, CGNL1, ASPA, LRCH3, ZNF280D, KLHL6, N4BP2L2, GPM6B, ZNF333, GALNT16, ZNF382, ACAP1, POU5F2, PTCHD1, ZNF587, KIR3DX1, EEF2K, ESRRG, ACOT11, SFXN2, ZNF793, SZT2, IRAG1, NRDE2,
AL136097.1, CRYBB2P1, CFLAR, ABCA8, FRMD4A, TSSC2, CACNB2, SMAD2, RUNX1T1, ZDHHC15, ACACB, SNX29P2, XRRA1, MEIS1, HLA-DQA1, MAPK10, PHC3, MACROD2, ZNF814, ZEB2, ZC3H6, CACNA1C, ZNF785, GK5, TET1,
PDE5A, ATRNL1, FAM221A, NIBAN3, C5AR1, NPIPB4, ZNF264, MTMR10, RUFY3, C2CD3, TNRC6C, RPL32P3, CNKSR3, CLEC16A, MS4A7, AP4S1, DACH1, SLFN12L, CIITA, MAP1A, FAM47E, ZNF570, ZNF268, NTRK3, GVINP1,
FAM186A, SLC24A1, SCAND2P, HYKK, ZNF37BP, ZNF8, SLC8A1, ZNF431, FARP1, HERC2P5, SRRM1, RP11-9J18.1, EPC1, ZNF562, KCNN3, FAM227A, TRIM44, AF111168.1, CD302, GALR1, MAN1C1, COL28A1, TET2, BCAS3, HERC2P8,
DMD, ZBTB8A, RC3H1, CARD8, ZNF493, ZNF470, RBMS3, TSHZ2, HMCN1, ITK, KLF8, DAAM1, ZNF774, ZNF674, SVIL, KMT2A, SYT2, RNF125, CTCFL, TNRC6A, RSPH3, LRRC37A3, CCDC30, CLMN, FAM13C,
CRISPLD2, EXOSC6, ARID5B, YAF2, ZNF546, SMG1P1, TRIM72, CTD-2245F17.3, CREBBP, ZNF347, SYTL4, ACSF3, INO80D, ZEB1, ATXN2, SLC2A3, TRMT10B, ABCC9, VPS53, CSRP1, PHACTR4, RGL1, PLA2G4C, OPHN1, ZNF527,
SORBS2, C5AR2, ELK4, CEP68, DIXDC1, GLB1L3, RNF150, KRABD5, ZNF667, LRP2BP, ZNF283, HELB, CYB5R5, C2orf81, PPP1R12A, TVP23A, GCC2, AC073333.1, NEDD4, AC004813.1, ANKLE1, NKTR, ATXN3, AC009060.1, ABRAXAS1,
TPM1, ITGAX, ZNF26, MAN1A2, ADH4, MYO1F, COL14A1, ATXN1, ST8SIA1, FILIP1L, FMNL3, RAD51D, TACC2, AAK1, MYSM1, TNS1, ZNF445, BPTF, CEP112, CHST12, CARINH, REL, GDAP2, JAM2, PRKCB
